microRNA: mmu-miR-466m-5p
Species: Mus musculus
Database: DIANA-TarBase v9

Targets supported by HITS-CLIP (5):
Arl6ip1, Ercc1, Ssb, Glg1, Taf4
